GO term: cell surface toll-like receptor signaling pathway
Species: Rattus norvegicus
Database: Gene Ontology annotations
Description: The series of molecular signals initiated by a ligand binding to a cell surface pattern recognition receptor (PRR) of the toll-like family.
Identifier: GO:0140895
Synonyms: cell surface TLR signaling pathway
Parent terms: is a cell surface pattern recognition receptor signaling pathway
Child terms with annotated genes: toll-like receptor 2 signaling pathway (6); toll-like receptor 4 signaling pathway (36); toll-like receptor 5 signaling pathway (2)
Aspect: biological process
Evidence codes: IEA electronic annotation

Genes annotated directly (1):
- Ripk2 (receptor-interacting serine-threonine kinase 2): involved in, IEA

Further genes annotated to more specific terms (38):
Tnip3, Chuk, Tlr4, Irak2, Cd14, Tmem126a, Rab11fip2, Lrrfip2, Tril, Prkce, Oas1a, Ticam1, Irak1, Tlr2, Hmgb1, Nfkbia, Tlr5, Tnip2, S100a14, Map3k7, Tbk1, Tirap, Lyn, Traf6, Traf3,
Irf3, Ticam2, Pik3ap1, Nmi, Ap3b1, Letmd1, Naglu, Ecsit, C1qtnf4, Rela, Ly96, Scimp, Myd88
